sensory processing
Sus scrofa, Gene Ontology annotations

Any neural process required for an organism to sense and interpret the dimensions of a sensory experience: modality, location, intensity and affect.

Identifier: GO:0050893
Parent terms: is a cognition; part of sensory perception
Child terms with annotated genes: determination of affect (1)
Aspect: biological process
Evidence codes: IEA electronic annotation

Genes annotated directly (1):
- CHRNA7 (cholinergic receptor nicotinic alpha 7 subunit): involved in, IEA

Further genes annotated to more specific terms (1):
SHANK1
